# MP_ABNORMAL_RETINA_INNER_NUCLEAR_LAYER_MORPHOLOGY

Organism: Mus musculus
Source: MSigDB 2026.2.Mm, Mammalian Phenotype Ontology

any structural anomaly of the retinal layer that contains the cell bodies of bipolar, horizontal, and amacrine cells

Members (147):
9930012K11Rik, Adgrg1, Ambra1, Ap1ar, Ap4e1, Apoe, Arl6ip6, Asic3, Asrgl1, Atoh7, Barhl2, Bcl7b, Bhlhe22, Bicdl1, Bmp4, Brd4, C3ar1, Casp3, Ccdc181, Ccdc28b, Cdkn2a, Cep63, Clcc1, Clcn7, Cldn12,
Cln3, Cnga1, Cp, Crb1, Csk, Ctsh, Cyp4v3, Dab1, Dazap2, Dbnl, Dcaf7, Dscam, Dscaml1, Dyrk1b, Efcab14, Eif2b5, Eif4h, Emg1, Epas1, Evi5l, Fkrp, Fscb, Fscn2, Ftsj1, Garin4,
Ginm1, Gnat1, Gt(ROSA)26Sor, Hibadh, Hkdc1, Hmga1, Iqsec3, Klf12, Kyat1, Lama1, Large1, Lep, Lgr4, Lhfpl2, Lmf1, Lrit3, Lrp5, Mab21l1, Map1b, Mboat4, Mcoln1, Mdh1b, Mdm1, Mpp2, Myrf,
Ncam1, Ndp, Neurod1, Nmnat1, Nphp1, Nphp4, Nr1d1, Nr2e1, Nudt5, Nup62, Otx2, Parp1, Pcif1, Pde6c, Pfdn5, Pigq, Pkia, Pmepa1, Pomgnt1, Pou4f2, Ppt1, Prdm13, Prg2, Prkab1, Prom1,
Prph2, Prr35, Ptgr2, Rap1gap2, Rd3, Reln, Rho, Rimoc1, Rnf44, Rorb, Rpl24, Rpusd2, Rs1, Rundc3a, Sema4a, Sirt1, Sirt6, Slc1a3, Sod1, Sod2, Sox30, Stk38, Stra6, Sun1, Syne2,
Synrg, Taco1, Tas2r102, Ten1, Tgfbi, Thra, Tmem106b, Tmem138, Trappc2b, Trib2, Trim2, Trim44, Tulp1, Ube3b, Vldlr, Vps37d, Zbtb5, Zfp395, Zfp580, Zfp592, Zfp871, Zscan21

Exact source: MP:0003733
